Organism: Bos taurus
Source: Gene Ontology annotations
Aspect: biological process
Evidence codes: IBA biological aspect of ancestor; IEA electronic annotation; ISS sequence or structural similarity

Genes annotated directly (6):
- AIFM2 (AIF family member 2): involved in, ISS; IEA
- CBR1 (carbonyl reductase 1): involved in, ISS
- GGCX (gamma-glutamyl carboxylase): involved in, IBA
- NQO1 (NAD(P)H quinone dehydrogenase 1): involved in, IEA
- VKORC1: involved in, IEA; ISS; IBA
- VKORC1L1: involved in, IEA

Further genes annotated to more specific terms (1):
- UBIAD1 (UbiA prenyltransferase domain containing 1)

GO term: vitamin K metabolic process
The chemical reactions and pathways involving any of the forms of vitamin K, quinone-derived vitamins which are involved in the synthesis of blood-clotting factors in mammals. Vitamin K substances share a methylated naphthoquinone ring structure and vary in the aliphatic side chains attached to the molecule.
Identifier: GO:0042373
Synonyms: vitamin K metabolism
Parent terms: is a ketone metabolic process
Child terms with annotated genes: vitamin K biosynthetic process (1)
